Organism: Homo sapiens
Source: MSigDB 2026.2.Hs, GO biological process

Members (7):
ACHE, CLEC5A, GLI2, LIMD1, MEN1, PTHLH, TNN

Gene list: GOBP_OSTEOBLAST_DEVELOPMENT
osteoblast development
Exact source: GO:0002076
